# Abnormal Behavior MP:0004924

Organism: Mus musculus
Source: Enrichr library MGI Mammalian Phenotype Level 4 2024
Set type: genes associated with a phenotype
Resource: http://www.informatics.jax.org/

Genes (350):
Grp, Acacb, Acp2, Acvr2a, Adrm1, Ago1, Ajap1, Aldh3a2, Alk, Ampd3, Ankfn1, Ap3s2, Ap4e1, Apba1, Arcn1, Arid4b, Art1, Arvcf, Asns, Aste1, Atcay, Atp1a3, Atp1b3, Atp6v0b, Bckdk,
Bhlhe22, Bltp1, Bpifa2, Brd3, Brd7, Brd8, Brinp3, Btd, C6ORF118, Cacna1b, Cacnb4, Cacng8, Cadm1, Camk4, Camkmt, Cbarp, Cbr3, Cc2d1b, Cckbr, Ccr8, Cdh11, Cdip1, Cdkl5, Cfh, Cgas,
Chd7, Chrnb2, Chst10, Chst8, Cisd2, Clcn1, Clmp, Clock, Cnot3, Cnot7, Cnr1, Comt, Cops4, Cops7a, Cpap, Cpe, Csf2rb, Csnk2a2, Cwc27, Cyb561, Dagla, Dapl1, Dcaf10, Dctn5, Dcx,
Defb1, Dgkq, Dhcr24, Dhdds, Dhx40, Dlec1, Dnajb3, Dock10, Dock4, Dot1l, Dpp9, Drd1, Drd2, Dsc3, Dscc1, Dsg1a, Ecpas, Eef1a2, Efna5, Efr3b, Ehmt1, Elfn1, Elfn2, Elmod1, En2,
Epc1, Epha3, Eps15l1, Esr2, Fbxo25, Fgd5, Fgf10, Fgfr3, Fmr1, Fndc5, Fscn1, FTL, Fubp1, Fzd1, Gab1, Gabra2, Gabrb3, Gad2, Gal3st1, Gatm, Gbx1, Gde1, Glra1, Gls, Gna11,
Gnao1, Gpr101, Gpr156, Gpr88, Gprc5b, Grik3, Gsg1l, Gtf2i, Gtf2ird1, Herc2, Herc3, Hirip3, Hnrnpd, Hoxa2, Hrh1, Hspg2, Htra2, Htt, Ifng, Ift25, Ikzf4, Il6, Il9r, Jak3, Jam3,
Kalrn, Kat14, Kat8, Kbtbd7, Kcna1, Kcne1, Kcnf1, Kcnh1, Kcnj3, Kcnt1, Kdm3a, Kdm4b, Kdm5a, Kdm8, Kmt2a, Krtap1-3, Krtcap2, Lamtor4, Lemd3, Lep, Lepr, Leprotl1, Lgi4, Lmna, Lmo1,
Lpar6, Lrig1, Lrit3, Lrrc4b, Lrrc7, Lrrn2, Lrrtm1, M6pr, Maoa, Mecp2, Mettl23, Mier1, Milr1, Mplkip, Mras, Mta1, Psap, Myl4, Myo5a, Myo6, Myo7a, Mysm1, Nab2, Napb, Ncald,
Ncf1, Ncoa2, Ndufv3, Nedd4, Negr1, Neil2, Neurod2, Nexmif, Nfatc1, Nfe2l2, Ngfr, Nisch, Nlk, Npas4, Cnp, Nptn, Nrros, Nrsn1, Nsun5, Ntaq1, Nucb1, Ophn1, Pacs2, Panx1, Pcdh18,
Pcdh20, Pdlim4, Pepd, Plin4, Pogz, Polr1e, Pomc, Ppp1r1b, Ppp2r5d, Prf1, Mbp, Prnp, Prpf6, Prr15l, Pten, Ptms, Rab11fip3, Rab11fip4, Rab6b, Rap2b, Rars2, Rasa1, Rasgef1b, Rer1, Rgp1,
Rnf10, Rnf20, Robo1, Rsad2, Rsph9, Rtl4, Runx3, Rxfp2, Sack1h, Sacm1l, Sart1, Sbf1, Sbspon, Scamp5, Scarb2, Scg5, Scn8a, Sdha, Senp3, Sez6l, Sf3b3, Sgce, Sgo1, Shank2, Shank3,
Shisa4, Sipa1l1, Slc22a3, SLC26A10P, Slc26a4, Slc30a4, Slc35h1, Slc6a3, Slc9a9, Slitrk6, Smyd4, Smyd5, Snip1, Socs7, Sox14, Sox18, Spata13, Spn, Spns2, Spryd3, Sqstm1, Src, Sstr2, Strbp, Strn3,
Strn4, Stx16, Stxbp5l, Sympk, Syncrip, Syt7, Tanc2, Tgds, Tmem151b, Tmem184b, Tmod2, Tmsb4x, Tppp, Trak2, Trib2, Trmo, Trpc2, Trpv1, Tspan13, Ttbk1, Tube1, Tyrp1, Ube2b, Ube3b, Uqcrc1,
Usp42, Vat1l, Vcf1, Vldlr, Vps13c, Vrk1, Vti1a, Wasf2, Wbp2, Wdr47, Wrnip1, Xylt1, Ywhab, Zbtb32, Zbtb43, Zbtb5, Zfp281, Zfp512, Zfyve19, Zfyve27, Zhx3, ZNF184, ZNF780A, Zpld1, Zranb2
